cytoplasmic transport
Homo sapiens, Harmonizome dataset GO Biological Process Annotations 2015

The directed movement of substances (such as macromolecules, small molecules, ions) into, out of, or within the cytoplasm of a cell. (Gene Ontology, GO_0016482)

Link: http://amigo.geneontology.org/amigo/term/GO:0016482
Set type: biological process

Genes (634):
TGFB1 PIK3R1 TNPO3 ANKRD27 RAB31 CHMP4A SSR4 THOC5 RPS4Y1 GBF1 RPL8 AAAS ATG14 BLZF1 SSR1 MCM3AP FKBP1A RYR1 KPNA2 LSG1 NXF1 STAT3 CAMK4 KPNA6 KIDINS220
CCDC22 NUP133 TOMM7 F2R STYX TPCN2 RPL15 TRAPPC2 NEUROD1 MYO1D SNX16 KRT18 AP3M1 TMED9 DRD2 PEX26 HOOK1 PREB RPS11 RPL14 SNAPIN SPTBN1 SRP54 TRAPPC10 TSPO
AIP PMPCB VCP NCKIPSD SNX8 RPL3 GFER GCC1 DOP1B THOC6 SRRM1 MGRN1 MTX1 DDOST MCOLN1 PPP1R10 GLE1 BLOC1S3 RPS20 TRAPPC2L NUP93 ZFAND6 PDIA3 RAB38 MICU1
TEX261 TRPS1 SEC23B RAB7A RGS14 RPL12 CITED1 TAP2 MLXIP RPLP1 RILP SDAD1 STRADB RGPD8 SCYL2 CBLB HES1 SEC31A SNX27 RPL18A PEX10 SLBP MAPK1 XPO5 KLHL20
RPS2 LZTS2 SEC24B FBXO7 IBTK PEX1 SRP68 SARNP SLC8A3 RGPD1 SMG6 AXIN1 RPS23 SRSF10 COMMD1 BID HNRNPA1 LMTK2 NUP54 RANGRF TMED2 SRP9 VPS13C TIMM17B CCL19
FYTTD1 XCR1 JPH4 ARFRP1 CHP1 HMGXB4 BLOC1S5 TOMM22 STX8 HTR2C TRAPPC4 NRBP1 RPL38 SURF4 ANKRD54 SRSF5 TGS1 MCU SMURF1 UPF2 CCHCR1 SPRN SRSF12 AP4M1 CDK5
FHIP1B RAB26 RPS18 NUP214 TRPV5 USE1 RPS9 VPS4B DDIT3 TIMM13 RAB2A RPL23 PEX16 KIF16B RPL37 SIX2 NAGPA PABPN1 SEC24D RPL9 TCF7L2 RGPD2 TOMM20 DDX39B BUD13
LMAN2L KPNA5 LMNA TIMM10 RPS25 ATL2 VAMP4 UPF3A XCL1 VIPAS39 NUP153 SPCS2 AGT CNIH4 IPO7 PMPCA THOC7 VAMP2 GOLGA1 TMCO6 SRPRB ENY2 GOPC CREB3L2 RPL27
MALT1 SLC30A6 RAB13 STX10 COPE RAB12 RPS10 SNX2 SEC22A VAMP3 DUSP16 PHAX ATP2A2 CPSF1 HTR2B RPS29 DNAJC19 TMED10 PTPRC TOMM34 GDAP1 EEA1 RAB10 NOL6 KPNA4
DENND3 XPO6 RPS3A IPO11 TOMM40 PIK3C3 XPO7 KPNA1 GOSR1 TPR RAB1A NCBP1 TIMM23 EGF RPL29 VPS54 RPS8 RPS14 SPCS3 PEX3 PNPT1 IPO9 CAMK1 GRPEL2 CUL3
HHEX MAGI2 RHOB NUP205 PEX5 PHIP SEC24A WHAMM TRAPPC1 RPS16 TBC1D14 PACS1 ZC3H11A TGFB2 JAK2 LYST PKD1 GSK3B RAB5C USO1 THOC3 NPM1 RAB29 NUTF2 PML
RITA1 AP2A1 EXOC2 RPL13A PTTG1IP PEX12 EIF5A NSRP1 BLOC1S6 RPL34 ANK3 SLC8A1 SRSF7 SCARB2 RPL10 MTERF4 CHCHD4 GOSR2 RPS19 KIF13A NUP42 TIMM8A IPO13 CCDC93 MFF
RPL24 LAMP1 BECN1 AMN FKBP1B VAPA RSRC1 RPL36A VAMP5 MYBBP1A DHX38 PLCG2 NUP107 XPOT RPL35A CHMP7 UPF1 ALYREF TSC2 GOLGA4 YWHAZ OPTN RPLP2 SAMM50 RAB8B
RPL18 SEC22B KPNA7 SEC23A NUP155 SMG7 SORL1 BET1 SEC61G FGF2 VPS25 HIKESHI GCC2 RPL5 PKD2 RAB11A TRDN NOL3 ITPR1 CDC40 NSF PEX2 TST ZNF384 RPL39
LMAN1 SRP14 CHERP CDX2 RGPD3 AP1M1 SPCS1 AKAP13 SMDT1 ANP32A RPL26L1 POLDIP3 SSR2 RPL35 YKT6 RPL41 SRSF1 NOP58 OSBPL5 JPH1 SEC11C PPP3CA SEC11A SYK VTI1A
UPF3B EPS15 RPL21 ATXN1 RERE P2RX7 SEC13 CD63 SORT1 HOOK2 FBXO22 CORO1A NUP58 XPO1 CCL3 RPS15A TRIP11 HGS NCBP2 GOLGA7 ATL3 JPH2 RGPD4 SYS1 VAMP7
DDX25 TIMM44 HTR2A KLHL12 SRPRA SRSF9 U2AF2 RANBP17 RPL22 BBS1 HSPA9 CCR7 AP3D1 ERGIC1 AP3B1 BBS2 TRAPPC8 SRSF2 PEX14 JAK3 SEC22C BECN2 RPN2 RNPS1 LLGL1
LCK FLNA RPL11 VPS28 CFL1 AGFG1 RPL37A PRICKLE1 RPS24 RPL23A SLC25A33 RAB6A MTM1 RPS7 CHIC2 SEC24C RPS28 RPN1 RANBP2 LMF1 MON2 JPH3 RAB35 CHMP5 VPS41
SRSF3 AHCYL1 RPL6 ZW10 GOLPH3 RPL31 DDX19B HSPA4 RPS17 RAB5B SMG5 CCL21 PEX19 PIK3R4 ADRA1A PDE2A SSR3 MRPL18 HTATIP2 SRP19 NXT1 RPL3L CHTOP SNX1 SNF8
SEC63 BCAP29 RAN AP1G1 RPL28 TIMM21 RPL30 RBSN RPS21 DRD1 EMP2 STRADA CACNA1C HOOK3 STEAP2 KPNB1 RPL10A RPS5 IPO5 USP6NL EIF4E TOMM5 TRNT1 TAP1 SLC25A6
VPS13A RPSA RAB33B SMG1 SGSM3 MLX PEX6 TRPM1 RPL13 PEX7 NUP160 TIMM10B DDX39A FIS1 NUP98 TIMM8B RPS27 CHMP4B BCAP31 RYR2 SEC61B MTX3 RPS6 TIMM17A TOB1
JUN MGARP RBM15B FYB1 NDUFA13 ATP2B4 SPAST POLR2D RAB7B TBC1D20 SEC62 TGFB3 NXF5 KPNA3 RPL7A RPLP0 RPS3 TIMM22 ZFYVE16 ERO1A RPL7 CALR ZFYVE9 EIF6 PEX5L
MACF1 RAB32 MFN2 LONP2 COG3 PAM16 DAG1 THOC2 CPSF3 THOC1 TRAK1 STX5 MTX2 ANKFY1 RPL19 ADRB2 VTI1B UBA52 VAPB ALKBH5 TOMM70 RPS13 SNUPN RPS27A ING1
HSP90AA1 RPL32 SRSF11 RAB34 SRSF6 HTT NEMF SGSM2 RPL36 TSC1 ZC3H3 CPSF2 MPPE1 SEC61A1 TXNIP RBM8A BICDL1 FGF9 MAGOH NMD3 GRPEL1 RPL27A TIMM9 ARFGEF2 CCR5
EGR2 TIMM50 RAB14 RPS4X SRP72 RPS12 GPRASP1 RPS15 SET TOMM6 RAB1B ACTR2 STX17 M6PR NXF3 RAE1 DNLZ ANK1 NUP62 PRKCE VPS13D RAB5A NEDD4 RPAIN RPL4
TRAM1 MAPK9 VPS35L SRSF4 SAR1B ITPR3 CSE1L RPL26 AKTIP
